# Adrenal medulla cancer

Organism: Homo sapiens
Source: Enrichr library Rare Diseases AutoRIF ARCHS4 Predictions
Set type: genes associated with a disease
Resource: https://amp.pharm.mssm.edu/geneshot/

Genes (200):
ABL1, ACTN4, ADIPOR2, AGAP3, AKT1, AKT1S1, ANAPC2, ANKRD52, AP3D1, APH1A, APP, ARF3, ARFGAP1, ARHGAP35, ARHGEF11, ATN1, ATP1A1, ATP2A2, ATRN, ATXN2L, ATXN7L3, BAG6, BCAR1, BCL2L2, BLTP2,
BOK, BSG, BTBD2, CALR, CAPNS1, CARM1, CCAR2, CD81, CDC42BPB, CDC42EP1, CDK16, CENPB, CEP170B, CERS2, CHMP4B, CHPF, CHPF2, CIC, CLPTM1, CLTC, CLUH, CNOT12, COPG1, CTIF, CTNNA1,
DAB2IP, DAG1, DCTN1, DDB1, DLST, DNAJC5, DVL1, DVL3, DYNC1H1, EIF4G1, ERF, EXOC7, FAM168B, FBXL19, FSCN1, GALNT2, GANAB, GBF1, GCN1, GIPC1, GIT1, GNA11, GNB1, GNB2, GPR107,
GRINA, GSK3A, GTF3C1, HDLBP, HMGXB3, HNRNPL, HNRNPUL1, HUWE1, INF2, INPPL1, INTS1, IRAK1, IRF2BP1, KDM5C, KHSRP, KIF1C, KLC2, LAMB2, LAMP1, LASP1, LMNA, LONP1, LRP5, LRRC59, LSS,
MAP4, MEGF8, MGAT4B, MINK1, MLLT1, MOGS, MPRIP, MTSS2, MYO1C, NACC1, NAGLU, NCOR2, NDST1, NELFB, NEURL4, NFE2L1, NIBAN2, NOMO1, NOMO2, NOP9, NPLOC4, NUCB1, NUMA1, P4HB, PC,
PCNX3, PHRF1, PIK3R2, PIP5K1C, PKM, PLCB3, PLEKHM2, PLOD3, PLXNA1, PLXNB2, PRKACA, PRKCSH, PRPF19, PRPF8, PRRC2A, PRRC2B, PSMD3, PTBP1, PTMS, PTPA, PTPN23, PVR, RAB35, RAB5C, RAD23B,
RAI1, RANGAP1, REPIN1, REXO1, RNF40, RPTOR, RRBP1, RUSF1, SBF1, SCAF1, SCRIB, SDF4, SEC16A, SEC61A1, SENP3, SEPTIN9, SH3PXD2A, SLC12A4, SLC27A4, SLC38A10, SLC39A7, SLC4A2, SMG5, SPTAN1, SPTBN1,
SREBF2, STRN4, SUPT6H, SURF4, SZRD1, TAOK2, TBC1D9B, TIMP2, TMEM184B, TMEM259, TMEM63B, TNPO2, TRAF7, TRIO, TTYH3, U2AF2, UBA1, UPF1, USP19, USP5, YKT6, YWHAG, ZC3H7B, ZDHHC5, ZNF768
